Organism: Mus musculus
Source: miEAA, GO Annotations indirect mature

microRNAs (3):
mmu-miR-1199-5p, mmu-miR-1896, mmu-miR-466f-3p

microRNA set: oxidized pyrimidine nucleobase lesion DNA N-glycosylase activity (GO:0000703)
